Organism: Homo sapiens
Source: ChEA3 tissue library, lymphatic
Content: genes co-expressed with the factor in samples of this tissue

Co-expressed genes (300):
SPMAP2L, SLC20A1, ZNF560, TIMP1, TWIST1, VGF, TRNP1, CDKN2A, WNT5A, AOX1, NPTX2, ALX1, CTSB, PCDHGA12, FN1, IGFN1, FOXL1, RTN4RL1, CPA4, GLB1L, COL25A1, CDKN2B, ITGA5, GPR39, BTG4,
ECM1, DLX1, TUBB3, GBX1, IRX5, PKD1, UCN2, PLAUR, PCDHGC5, LGALS3BP, RGMB, PHLDA2, CLEC11A, QPCT, YAP1P1, PLOD2, TENT5D, CLMP, SLC45A2, AC004870.5, ANKH, TFAP2A, IFI6, GALNT5, PFN2,
STRA6, COL5A2, KIAA1755, MYPN, SHC1, NEFH, AC009133.22, RP11-270L13.1, ELOVL3, LOXL2, NIBAN2, TEX15, SATB2, PLIN3, BMP1, FOXE3, NXF3, MT2A, TAF7L, CHPF, COL1A2, RP11-359E7.3, FBN2, RP3-403A15.5, FOXL2,
CFAP300, BIN1, DLX2, IL11, FOXD1, F3, TMEM179, ANKRD36P1, MINPP1, HIF1A, GCK, PTGES, CYP1B1, AC009237.17, AC009238.7, GPC1, SMIM45, RPL7P53, DPF1, LAMA1, PPP1R12BP1, DCBLD2, SPRY4, SRPX2, RP11-501C14.7,
RP11-495P10.9, CTD-2547L16.3, GBA1, CGB8, MEIS3P1, HOXC8, IGFBP2, FZD2, NRCAM, IFIT1, RP11-1085N6.1, ZFR2, C8orf74, ITGA3, NDUFB4P5, FKBP14, TLR3, RP11-22C8.1, MTCL3, SRCIN1, GS1-304P7.2, AC234582.2, KRT18P46, FGF5, EVA1B,
APCDD1L, CTD-3162L10.5, ANKRD7, LY6E, GGTLC4P, RIGI, SERPINE1, RP5-1121H13.1, IL3, RPS20P24, SNAP25, ARSI, SPRED3, OAS2, BRME1, GPR62, SMIM21, IL31RA, GLIPR1, IL36R, TUSC3, TRIM61, TEX46, OMP, PLD3,
RP11-252O18.3, MAP3K12, RPSAP27, CH17-472G23.1, FKBP10, CGB7, MEIS3P2, CMPK2, AC009299.5, SLC6A15, TMEM59L, MRC2, KRT8P47, FBLL1, NOTCH2, CTB-60B18.22, GLRX, EIF3EP2, COA7, MTND6P3, DCSTAMP, GAPDHP66, GPR156, HORMAD2, OR4C14P,
RP11-537H15.4, CNP, CERCAM, RPL29P25, RP11-641C17.4, RP11-529A4.4, NLRP10, RP11-67P15.1, HRH1, ARL9, SEMA3C, RP11-760D2.13, COL7A1, IGF2BP1, FTLP6, NEURL1, GGN, HSPD1P7, SERPINB8, ARMCX2, SPX, HMGA2, AP000322.53, CH507-396I9.3, A4GNT,
COL1A1, SLC9A1, RP11-746P2.6, IL13, GAPDHP67, SPON2, GLIS1, OASL, RP11-361F15.5, RP11-478C6.5, NBPF4, GPRIN1, CA6, IL9, ABC13-48559800H2.1, GART, KRTAP2-3, HECW1, EIF4A1P6, EXTL2, TPBG, RP11-486A14.1, NIP7, RFX8, ISG15,
CTD-2278I10.6, PCOLCE, AL353898.1, SLC16A3, OAS3, AC073072.1, CYTL1, C9orf50, RP1-186E20.1, MX2, RPL7P55, CTB-60B18.10, RP11-665E10.5, BEND7P1, LAMP2, RP11-531F16.3, PSMD12, CAPN2, POPDC1, RIN1, NETO2, NCDN, COLGALT1, RP13-198D9.4, C16orf95,
COPS8, DPY19L2P3, MTND4LP1, RP13-395E19.2, POPDC3, NKPD1, GDF5, MX1, GTF2H3, KIAA0408, NT5DC3, CYP27C1, ANPEP, C6orf120, XXBAC-BPG32J3.22, PNPT1, PLEKHA4, CTD-2521M24.13, STX1A, MOXD1, RPL37AP8, AC010878.3, RAB38, SYDE1, PRR19,
EMC1, WI2-1896O14.1, LDHA, RPS2P45, IKBIP, BCL2L13, RAD21L1, MYO19, MTCO2P11, AP4M1, ATP1B4, LOC102723475, GJA3, SLC16A8, SLC25A21, STRIP2, SLC19A4P, EVX2, TIPIN, MRPS17P1, PROSER3, HNRNPRP2, LTBP1, BEND2, LRRC37A5P

Transcription factor: KLF17 (KLF transcription factor 17)
